GOBP_BRAIN_RENIN_ANGIOTENSIN_SYSTEM
Mus musculus, MSigDB 2026.2.Mm, GO biological process

brain renin-angiotensin system

Exact source: GO:0002035

Members (7):
- Klk1b26 (kallikrein 1-related petidase b26)
- Agtr1a (angiotensin II receptor, type 1a)
- Agtr2 (angiotensin II receptor, type 2)
- Rps6ka2 (ribosomal protein S6 kinase A2)
- Ace2 (angiotensin converting enzyme 2)
- Agt (angiotensinogen)
- Tacr1 (tachykinin receptor 1)
